# SB-737198

Organism: Homo sapiens
Source: Probes & Drugs

Targets (5):
- RPS6KA5 (ribosomal protein S6 kinase A5): biochemical pActivity 6.76
- PKN3 (protein kinase N3): inhibitor; biochemical pActivity 6.06
- PKN2 (protein kinase N2): inhibitor; biochemical pActivity 6.64
- RPS6KB1 (ribosomal protein S6 kinase B1): inhibitor; biochemical pActivity 5.88
- SIK2 (salt inducible kinase 2): inhibitor; biochemical pActivity 5.82
